GO term: presynaptic active zone cytoplasmic component
Species: Mus musculus
Database: Gene Ontology annotations
Description: A specialized region below the presynaptic membrane, characterized by electron-dense material, a specialized cytoskeletal matrix and accumulated (associated) synaptic vesicles.
Identifier: GO:0098831
Synonyms: cortex of presynaptic active zone; presynaptic zone cortex
Parent terms: is a cell cortex region; part of presynaptic active zone
Child terms with annotated genes: cytoskeleton of presynaptic active zone (2)
Aspect: cellular component
Evidence codes: IBA biological aspect of ancestor; IDA direct assay; IEA electronic annotation; IMP mutant phenotype; ISO sequence orthology

Genes annotated directly (16):
- Ctbp1 (C-terminal binding protein 1): is active in, IDA (part of glutamatergic synapse; part of brain) PMID:22745816; IDA (part of glutamatergic synapse; part of cerebellum) PMID:22745816; IDA (part of GABA-ergic synapse; part of cerebellum) PMID:22745816; IDA (part of cerebellum) PMID:22745816
- Ctbp2 (C-terminal binding protein 2): is active in, IDA (part of photoreceptor ribbon synapse) PMID:15728193; IDA (part of glutamatergic synapse; part of retina) PMID:15728193; IDA (part of glutamatergic synapse; part of cerebellum) PMID:22745816; IDA (part of GABA-ergic synapse; part of cerebellum) PMID:22745816
- Ctnna2 (catenin alpha 2): is active in, IDA (part of cerebral cortex) PMID:8909549; IDA (part of cerebellum) PMID:8909549
- Ctnnb1 (catenin beta 1): is active in, IDA (part of cerebral cortex) PMID:8909549; IDA (part of cerebellum) PMID:8909549
- Erc1 (ELKS/RAB6-interacting/CAST family member 1): is active in, IBA; ISO
- Erc2 (ELKS/RAB6-interacting/CAST family member 2): is active in, IDA (part of glutamatergic synapse; part of hippocampal formation) PMID:29439199; IBA; ISO
- Gucy1b1 (guanylate cyclase 1, soluble, beta 1): is active in, ISO; IEA
- Iqsec2 (IQ motif and Sec7 domain 2): is active in, IDA (part of photoreceptor ribbon synapse) PMID:19811534
- Osbpl2 (oxysterol binding protein-like 2): is active in, IDA (part of glutamatergic synapse; part of hippocampal formation) PMID:36577376
- Pick1 (protein interacting with C kinase 1): located in, ISO
- Ppfia3 (protein tyrosine phosphatase, receptor type, f polypeptide (PTPRF), interacting protein (liprin), alpha 3): is active in, IDA (part of glutamatergic synapse; part of hippocampal formation) PMID:29439199
- Rimbp2 (RIMS binding protein 2): is active in, IDA (part of hippocampal formation) PMID:27671655; IBA
- Rims1 (regulating synaptic membrane exocytosis 1): is active in, IDA (part of hippocampal formation) PMID:27537483; IMP (part of hippocampal formation) PMID:27537483; IBA; ISO
- Rims2 (regulating synaptic membrane exocytosis 2): is active in, IBA; ISO
- Rims3 (regulating synaptic membrane exocytosis 3): is active in, IBA
- Stxbp1 (syntaxin binding protein 1): is active in, IDA (part of parallel fiber to Purkinje cell synapse) PMID:32494600; IDA (part of cerebellum) PMID:32494600

Genes annotated directly: is active in, ISO (4):
- Bsn (bassoon)
- Ctnnd1 (catenin delta 1)
- Nr3c2 (nuclear receptor subfamily 3, group C, member 2)
- Pclo (piccolo (presynaptic cytomatrix protein))
